# PMC7771966 F1

Organism: Homo sapiens
Source: Enrichr library PFOCR Pathways 2023
Set type: genes read from a pathway figure of a published paper
Resource: https://pfocr.wikipathways.org/

Genes (19):
- FUCA2 (alpha-L-fucosidase 2)
- ALG1 (ALG1 chitobiosyldiphosphodolichol beta-mannosyltransferase)
- ALG12 (ALG12 alpha-1,6-mannosyltransferase)
- ALG3 (ALG3 alpha-1,3- mannosyltransferase)
- ALG13 (ALG13 UDP-N-acetylglucosaminyltransferase subunit)
- ALG6 (ALG6 alpha-1,3-glucosyltransferase)
- ALG10 (ALG10 alpha-1,2-glucosyltransferase)
- ALG8 (ALG8 alpha-1,3-glucosyltransferase)
- ALG2 (ALG2 alpha-1,3/1,6-mannosyltransferase)
- FKBP10 (FKBP prolyl isomerase 10)
- LRP1 (LDL receptor related protein 1)
- HGF (hepatocyte growth factor)
- ALG9 (ALG9 alpha-1,2-mannosyltransferase)
- PLOD1 (procollagen-lysine,2-oxoglutarate 5-dioxygenase 1)
- ALG11 (ALG11 alpha-1,2-mannosyltransferase)
- ENPP1 (ectonucleotide pyrophosphatase/phosphodiesterase 1)
- ALG14 (ALG14 UDP-N-acetylglucosaminyltransferase subunit)
- IGF1 (insulin like growth factor 1)
- ALG10B (ALG10 alpha-1,2-glucosyltransferase B)

Study: PMC7771966
